GO term: nuclear-transcribed mRNA poly(A) tail shortening
Species: Nakaseomyces glabratus CBS 138
Database: Gene Ontology annotations
Description: Shortening of the poly(A) tail of a nuclear-transcribed mRNA from full length to an oligo(A) length.
Identifier: GO:0000289
Parent terms: is a nuclear-transcribed mRNA catabolic process; part of nuclear-transcribed mRNA catabolic process, deadenylation-dependent decay
Aspect: biological process
Evidence codes: IEA electronic annotation

Genes annotated directly (2):
- CAGL0L11792g: acts upstream of or within, IEA
- CAGL0M03553g: acts upstream of or within, IEA
